# hexadecanal metabolic process

Organism: Sus scrofa
Source: Gene Ontology annotations
Aspect: biological process
Evidence codes: IEA electronic annotation

The chemical reactions and pathways involving hexadecanal, the C16 straight chain aldehyde.

Genes annotated directly (1):
- ALDH3A2 (aldehyde dehydrogenase 3 family member A2): involved in, IEA

Identifier: GO:0046458
Synonyms: hexadecanal metabolism
Parent terms: is a aldehyde metabolic process
